hemochromatosis type 1
Homo sapiens, Rat Genome Database disease ontology annotations

A hemochromatosis that has material basis in homozygous or compound heterozygous mutation in the HFE gene on chromosome 6p22.

Identifier: DOID:0111029
Synonyms: hereditary hemochromatosis type 1; HFE1; HFE-RELATED CONDITION; symptomatic form of classic hemochromatosis; symptomatic form of hemochromatosis type 1; symptomatic form of HFE-related hereditary hemochromatosis
Parent terms: is a hemochromatosis
Evidence codes: IAGP association of genotype and phenotype; ISS sequence or structural similarity

Genes annotated directly (4):
- TFR2 (transferrin receptor 2): IAGP from ClinVar PMID:23600741
- BMP2 (bone morphogenetic protein 2): IAGP from OMIM
- HFE (homeostatic iron regulator): IAGP from ClinVar; IAGP from OMIM; IAGP from ClinVar PMID:10401000; 9 more
- SLC40A1 (solute carrier family 40 member 1): IAGP from ClinVar PMID:19309784
